Mesenchymal stem cell, Muscle
Homo sapiens, CellMarker 2.0

Cell Ontology: CL:0000134
Papers: BMP2 is superior to BMP4 for promoting human muscle-derived stem cell-mediated bone regeneration in a critical-sized calvarial defect model. Cell transplantation 2012 (PMID 23244588) | Human and rat skeletal muscle single-nuclei multi-omic integrative analyses nominate causal cell types, regulatory elements, and SNPs for complex traits. Genome research 2021 (PMID 34815310)
Tissue: Muscle
Condition: normal

Marker genes (25):
- ALCAM (activated leukocyte cell adhesion molecule): reported as CD166; company (PMID )
- ENG (endoglin): company (PMID ); experiment (PMID 23244588)
- KIT (KIT proto-oncogene, receptor tyrosine kinase): reported as CD117; company (PMID )
- CD34 (CD34 molecule): company (PMID )
- ERBB2 (erb-b2 receptor tyrosine kinase 2): reported as CD340; company (PMID )
- TNFRSF1A (TNF receptor superfamily member 1A): reported as CD120a; company (PMID )
- ITGB1 (integrin subunit beta 1): reported as CD29; company (PMID )
- ANPEP (alanyl aminopeptidase, membrane): reported as CD13; company (PMID )
- PECAM1 (platelet and endothelial cell adhesion molecule 1): reported as CD31; company (PMID )
- CD19 (CD19 molecule): company (PMID )
- CD44 (CD44 molecule (IN blood group)): company (PMID ); experiment (PMID 23244588)
- NCAM1 (neural cell adhesion molecule 1): reported as CD56; company (PMID )
- ITGAV (integrin subunit alpha V): reported as CD51; company (PMID )
- PTPRC (protein tyrosine phosphatase receptor type C): reported as CD45; company (PMID )
- NT5E (5'-nucleotidase ecto): reported as CD73; company (PMID ); experiment (PMID 23244588)
- VCAM1 (vascular cell adhesion molecule 1): reported as CD106; company (PMID )
- MME (membrane metalloendopeptidase): reported as CD10; company (PMID )
- PDGFRB (platelet derived growth factor receptor beta): company (PMID )
- PDGFRA (platelet derived growth factor receptor alpha): experiment (PMID 34815310)
- ITGA5 (integrin subunit alpha 5): reported as CD49e; company (PMID )
- THY1 (Thy-1 cell surface antigen): reported as CD90; company (PMID ); experiment (PMID 23244588)
- Ly6A/E: company (PMID )
- ITGA4 (integrin subunit alpha 4): company (PMID )
- NGFR (nerve growth factor receptor): reported as CD271; company (PMID )
- TFRC (transferrin receptor): reported as CD71; company (PMID )
